GO term: glycine metabolic process
Species: Candida albicans SC5314
Database: Gene Ontology annotations
Description: The chemical reactions and pathways involving glycine, aminoethanoic acid.
Identifier: GO:0006544
Synonyms: glycine metabolism
Parent terms: is a proteinogenic amino acid metabolic process
Child terms with annotated genes: glycine biosynthetic process (5); glycine catabolic process (6)
Aspect: biological process
Evidence codes: ISS sequence or structural similarity

Genes annotated directly (3):
- GLY1 (Gly1p): acts upstream of or within, ISS PMID:10641038
- SHM1 (glycine hydroxymethyltransferase): acts upstream of or within, ISS PMID:10641038
- SHM2 (glycine hydroxymethyltransferase): acts upstream of or within, ISS PMID:10641038

Further genes annotated to more specific terms (8):
- CAALFM_CR04880WA (threonine aldolase)
- GCV2 (glycine decarboxylase subunit P)
- FDH3 (bifunctional alcohol dehydrogenase/S-(hydroxymethyl)glutathione dehydrogenase)
- GCV3 (glycine decarboxylase subunit H)
- GCV1 (glycine decarboxylase subunit T)
- FDH1 (formate dehydrogenase (NAD+))
- DFR1 (dihydrofolate reductase)
- MIS11 (trifunctional formate-tetrahydrofolate ligase/methenyltetrahydrofolate cyclohydrolase/methylenetetrahydrofolate dehydrogenase)
